Gastrin-CREB signalling pathway via PKC and MAPK
Rattus norvegicus, Reactome, Enrichment Map gene sets

Identifier: 10185025
Note: members projected from human orthologs

Genes (17):
- Egfr (epidermal growth factor receptor)
- Nras (NRAS proto-oncogene, GTPase)
- Rps6ka1 (ribosomal protein S6 kinase A1)
- Prkca (protein kinase C, alpha)
- Rps6ka3 (ribosomal protein S6 kinase A3)
- Hras (HRas proto-oncogene, GTPase)
- Grb2 (growth factor receptor bound protein 2)
- Mapk7 (mitogen-activated protein kinase 7)
- Sos1 (SOS Ras/Rac guanine nucleotide exchange factor 1)
- Rps6ka2 (ribosomal protein S6 kinase A2)
- Kras (KRAS proto-oncogene, GTPase)
- Mapk3 (mitogen activated protein kinase 3)
- Mapk1 (mitogen activated protein kinase 1)
- Gast (gastrin)
- Cckbr (cholecystokinin B receptor)
- Mmp3 (matrix metallopeptidase 3)
- Hbegf (heparin-binding EGF-like growth factor)
